Organism: Homo sapiens
Source: Human Phenotype Ontology gene annotations

Genes with this phenotype in their diseases (7):
- CNOT1 (CCR4-NOT transcription complex subunit 1): Pancreatic agenesis-holoprosencephaly syndrome (ORPHA:556955, frequent)
- ZNF808 (zinc finger protein 808): pancreatic agenesis 3 (OMIM:620991, 15/15)
- PDX1: pancreatic agenesis 1 (OMIM:260370, 1/1)
- HNF1B (HNF1 homeobox B): 17q12 microdeletion syndrome (ORPHA:261265, occasional)
- GATA6 (GATA binding protein 6): Pancreatic hypoplasia-diabetes-congenital heart disease syndrome (ORPHA:2255, frequent)
- LHX1 (LIM homeobox 1): 17q12 microdeletion syndrome (ORPHA:261265, occasional)
- PTF1A (pancreas associated transcription factor 1a): pancreatic agenesis 2 (OMIM:615935, 4/9); permanent neonatal diabetes mellitus-pancreatic and cerebellar agenesis syndrome (OMIM:609069, 1/1)

Phenotype: Pancreatic aplasia
Aplasia of the pancreas.
Identifier: HP:0100801
Synonyms: Absent pancreas
Parent terms: is a Aplasia/Hypoplasia of the pancreas
